Cell type: B cell, Milk
Species: Homo sapiens
Database: CellMarker 2.0
Cell Ontology: CL:0000236
Papers: Cellular and transcriptional diversity over the course of human lactation. Proceedings of the National Academy of Sciences of the United States of America 2022 (PMID 35377806)
Tissue: Milk
Condition: normal

Marker genes (3):
- CCDC50 (coiled-coil domain containing 50): experiment (PMID 35377806)
- SEL1L3 (SEL1L family member 3): experiment (PMID 35377806)
- TCF4 (transcription factor 4): experiment (PMID 35377806)
